Organism: Homo sapiens
Source: DSigDB
Evidence: PubChem bioassay activity

Targets (20):
- ATXN2 (ataxin 2): Potency 11.2202 uM
- BLM (BLM RecQ like helicase): Potency 5.0119 uM
- CBFB (core-binding factor subunit beta): Potency 1.1175 uM
- CYP1A2 (cytochrome P450 family 1 subfamily A member 2)
- CYP2C19 (cytochrome P450 family 2 subfamily C member 19): Potency 1.5849 uM
- CYP2D6 (cytochrome P450 family 2 subfamily D member 6 (gene/pseudogene)): Potency 6.3096 uM
- CYP3A4 (cytochrome P450 family 3 subfamily A member 4): Potency 15.8489 uM
- EHMT2 (euchromatic histone lysine methyltransferase 2): Potency 5.0119 uM
- GAPDH (glyceraldehyde-3-phosphate dehydrogenase)
- GNAI1 (G protein subunit alpha i1)
- KMT2A (lysine methyltransferase 2A): Potency 12.5893 uM
- MAPT (microtubule associated protein tau): Potency 1.2589 uM; Potency 6.3096 uM
- MEN1 (menin 1): Potency 12.5893 uM
- POLK (DNA polymerase kappa): Potency 6.3096 uM
- RGS12 (regulator of G protein signaling 12)
- RUNX1 (RUNX family transcription factor 1): Potency 1.1175 uM
- TDP1 (tyrosyl-DNA phosphodiesterase 1): Potency 2.5807 uM
- THRB (thyroid hormone receptor beta): Potency 44.6684 uM
- USP1 (ubiquitin specific peptidase 1): Potency 7.9433 uM
- VDR (vitamin D receptor): Potency 8.9125 uM

Compound: PROPIDIUM
